# FK 706

Organism: Homo sapiens
Source: Harmonizome dataset CTD Gene-Chemical Interactions
Set type: chemical
Association: gene-chemical associations by manual literature curation
Measurement: association by literature curation

Genes (7):
- CSF3 (colony stimulating factor 3)
- CCL2 (C-C motif chemokine ligand 2)
- CXCL8 (C-X-C motif chemokine ligand 8)
- CSF2 (colony stimulating factor 2)
- CSF1 (colony stimulating factor 1)
- TNF (tumor necrosis factor)
- IL1B (interleukin 1 beta)

Link: http://ctdbase.org/detail.go?type=chem&acc=C109799
